Transcription factor: ZNF256 (zinc finger protein 256)
Species: Homo sapiens
Database: ChEA3 tissue library, adipose
Content: genes co-expressed with the factor in samples of this tissue

Co-expressed genes (300):
HSPA14, ZNF816, SLC30A5, ANKRD18EP, PRPF18, IFT70A, EIF2AK3, ZFP90, ZNF57, OBI1, EAF1, ZNF137P, THAP9, RP11-27I1.4, ARK2N, OR2C3, IFT70B, IMPA1, ZNF550, MED6, MRPS31P4, ZNF174, RP11-453E17.3, ZNF596, ORC3,
BBOF1, AASDHPPT, UBXN8, ZRANB1, EXO5, ALX3, PRIM2, SEC22B, RNF2, RP11-113D6.10, THUMPD3, ZNF410, C3orf38, LRRC37A6P, ACBD3, VMA12, TMEM260, RP11-15H20.8, UCHL3, MRPS31, FAM91A1, PTCHD3P1, CTD-2331H12.8, ZNF468, STX6,
CDYL2, RP11-65B7.2, LINC03124, RPSAP41, PPP1R2, ZNF267, RP11-111F5.5, RP11-50E11.2, AC010547.9, HMGB1P35, OR7E12P, RPL23AP53, PARG, ARMH4, MYLK4, SVIL2P, TMF1, TSTD3P, TPTE2P5, SRP54-AS1, MIPEPP3, SERGEF, WASHC2EP, RPL23AP64, LRRC7,
RXYLT1, SYNJ2BP-COX16, KDM8, GPN1, RIOX1, GAPDHS, RP11-848P1.9, EMG1, RP11-43F13.1, CCL27, SCAMP1, TIRAP, MTRF1L, GLUD1P3, INCA1, YTHDF3, CIBAR1, CH17-270A2.2, PPIEL, ATE1OSP, RP11-145E5.5, GPR61, ST3GAL1P1, SMIM10L2B, WASHC2FP,
CCDC192, SNX18P26, RAMAC, KIZ, BMS1P4, RP11-505K9.4, SLC16A6P1, ERLEC1P1, PFN1P6, RAET1G, RP11-467J12.4, SORD2P, MISFA, RP11-1221G12.2, ACMSD, WEE2, RP11-815J4.6, STRIP1, AC004381.8, LRRC37A15P, OVCA2, NOL10, API5, AC093724.2, CSNK1G1,
BMS1, SMIM2, RP11-295P9.13, POLR1H, FAM187A, FTCDNL1, NARS2, RP4-614O4.11, AC092835.2, RP11-369J21.13, SMURF2P1, MGAT2, TDH, INHCAP, AC005779.2, H3P4, RP11-23J9.7, RP11-343C2.9, CTD-2547E10.6, RP3-461F17.3, CD101, ZSCAN32, CSPG4P5, NBDY, ZNF883,
RNY4P13, NDUFV2P1, RP11-1415C14.4, LINC00674, UBE2Q2P6, DDN, UBE2Q2, RP11-382B18.5, DUXAP8, MS4A15, FSIP1, HSFY2, RP11-74C1.2, ANKRD18CP, AC010642.2, ERICH6, C6orf47, RP11-119J18.1, RFESD, AGAP13P, CDX1, MICE, OS9, ZNF702P, AP002884.2,
CTD-2313N18.7, GLUD1P2, PRSS51, CCPG1, ZNF718, CIMIP6, SPTLC1P1, AC023908.1, PEX5L, RP11-1280N14.3, ALG10, RP11-55J15.2, RP11-96L14.7, FUT4, RP11-23J9.6, CDH9, BP-2171C21.2, DUSP19, ENPP7P4, RP11-89K11.1, AKR1C8, ZC3H10, RP11-407P15.1, CCDC181, H2BP2,
PFN1P4, CASP8AP2, SUGT1P3, AC009120.3, RFPL1, RP11-727A23.1, AC007389.1, GUCY2C, RP11-6B6.3, ZNF705EP, RP11-77K12.5, AC016582.2, CTXN2, KCNC2, XX-FW81066F1.2, CEP164P1, AF011889.5, RNASE7, PGBD4P3, RPL7P42, TMEM231, RP11-848G14.2, RP11-123K3.4, RP11-508N22.9, GRM5,
FAM86FP, RP11-403F21.4, RP11-182J1.14, CTNNA2, ZNRF2P2, RP11-403I13.4, GJA9, ZNF705A, AL135791.1, HNRNPA1P7, PFN1P3, DEFB109B, RP11-303G3.6, TMEM128, UGT2B17, PDE4DIPP4, RP11-84A14.6, CYP4A26P, SPINK7, RP11-15B24.3, RP11-613H2.1, ALPP, DASS-23B5.1, HCG22, CTD-2285G11.1,
ACSM4, RP11-343C2.7, CCDC196, RP11-553K23.2, RP11-307N16.6, RP1-37E16.12, NBPF5P, FAM91A3P, C3orf85, RP11-404P21.9, ANTXRLP1, ERVK3-1, GPR79P, RP11-119D9.4, OR8T1P, FAM25A, ALPI, LGALS9DP, RP3-465N24.5, PPP1R2P1, CEACAM20, ANOS2P, AC092798.2, RAB3A, BRINP3,
IFITM4P, RPS21P4, CD99P1, RPS9P1, DPPA2P4, GLUD1P6, FBXW10B, UBE2L2, RP11-403I13.9, RP11-346J10.2, CPLX3, DEFB109A, RP5-937E21.8, SIGLEC22P, ZNF614, FAM86HP, VPS11, ELOA, CLVS2, RP11-113C12.4, LCT, CTD-2666L21.1, RP11-301M17.1, CFAP47, RP11-586K12.13
